# negative regulation of autophagy

Organism: Xenopus tropicalis
Source: Gene Ontology annotations
Aspect: biological process
Evidence codes: IBA biological aspect of ancestor; IEA electronic annotation; ISS sequence or structural similarity

Any process that stops, prevents, or reduces the frequency, rate or extent of autophagy. Autophagy is the process in which cells digest parts of their own cytoplasm.

Genes annotated directly (2):
- cptp (ceramide-1-phosphate transfer protein): acts upstream of or within, ISS
- mtor (mechanistic target of rapamycin kinase): acts upstream of or within, IEA

Genes annotated directly: involved in, IBA (8):
rragd, rraga, bmf, dap, XB5960519, rragc, LOC100216114, mtmr9

Further genes annotated to more specific terms (6):
ctsa, mtm1, phf23, rubcn, tmem39a, usp30

Identifier: GO:0010507
Parent terms: is a negative regulation of catabolic process; is a regulation of autophagy
Regulates: negatively regulates autophagy
Child terms with annotated genes: negative regulation of macroautophagy (6); negative regulation of autophagy of mitochondrion (1); negative regulation of chaperone-mediated autophagy (1)
